Structure: presumptive oocyte
Species: Drosophila melanogaster
Database: Alliance of Genome Resources curated wild-type expression
Description: Cyst cell that will develop into the oocyte. There is one of these in each 16-cell cyst and it is one of the two cells that has four connections to other cyst cells (Spradling, 1993).
Identifier: FBbt:00014874
Parent terms: is a cyst cell of female germline 16-cell cyst

Genes expressed here (4):
- c(2)M (crossover suppressor on 2 of Manheim): (adult stage, immunohistochemistry) PMID:12593793; (oogenesis stage S4, immunohistochemistry) PMID:12593793; 6 more
- c(3)G (crossover suppressor on 3 of Gowen): (oogenesis stage S6, immunohistochemistry) PMID:12593793; (adult stage, immunohistochemistry) PMID:12593793; 6 more
- egl (egalitarian): (oogenesis, immunohistochemistry) PMID:12225669
- solo (sisters on the loose): (adult stage, in situ reporter) PMID:23874232
